microRNA set: Muscle Smooth
Species: Homo sapiens
Database: miEAA, miRWalk Organs mature

microRNAs (12):
- hsa-miR-22-3p
- hsa-miR-638
- hsa-miR-222-3p
- hsa-miR-25-3p
- hsa-miR-21-5p
- hsa-miR-26a-5p
- hsa-miR-195-5p
- hsa-miR-155-5p
- hsa-miR-204-5p
- hsa-miR-31-5p
- hsa-miR-221-3p
- hsa-miR-1-3p
